Organism: Rattus norvegicus
Source: Gene Ontology annotations
Aspect: molecular function
Evidence codes: IEA electronic annotation; ISO sequence orthology; ISS sequence or structural similarity

Genes annotated directly (3):
- E2f7 (E2F transcription factor 7): enables, ISS; IEA; ISO
- Zfp418 (zinc finger protein 418): enables, ISS
- E2f8 (E2F transcription factor 8): enables, ISS; IEA; ISO

Genes annotated directly: enables, ISO (7):
Gfi1 Hif1a Msx2 Sox13 Sox6 Tcf7 Twist1

Genes annotated directly: enables, IEA; ISO (7):
Hes1 Hsf5 Nr6a1 Rara Smad3 Spi1 Zbtb7b

Further genes annotated to more specific terms (277):
Pax6 Tbx2 Zbtb24 Tfap2c Foxs1 Hdgf Purb Dlx4 Tcf7l2 Mxd4 Dach1 Nfatc3 Deaf1 Rorc Hey1 Esrra Cebpb Sp5 Myef2 Foxk2 Nr3c1 Zeb2 Nkx6-1 Nfe2l1 Mlx
Zfp431l10 Klf12 Zfp619l1 Satb1 Eno1 Zfp219 Sp2 Rela Gli3 Prop1 Zfp92 Ylpm1 Zbtb10 Srebf2 Arx Bcl6b Hhex Lrrfip1 Nr2e1 Aebp1 Myt1l Osr2 Lef1 Zbtb20 Hbp1
Bach2 Elk3 Hic2 Ppara Mxd3 Irx1 Zbtb4 Vax1 Nfx1 Zfhx3 Patz1 Nfatc2 Zfp148 Pparg Msx1 Znf750 Pura Hes2 Hand1 Hivep1 Zbtb33 Mzf1 Zbtb2 Zfp281 Zbtb32
Ctcf Zfp90 Irx2 Tgif1 Ppard Etv6 Cdx2 Sox30 Nr2f2 Zbtb16 Crem Zbtb8a Zeb1 Zbtb21 Helt Foxk1 Foxa2 Fezf1 Zfp688 Hic1 Tcf21 Zfp263 Hinfp Mkx Rest
Zhx3 Hoxd9 Tbx15 Zfp202 Samd7 Hes3 Zfp239 Batf3 Thap1 Heyl Otp Zfp358 Hoxb13 Tbx18 Gata3 E2f6 Nfatc4 Hes5 Prox2 Nacc2 Zfp692 Ascl2 Pax4 Insm1 Foxp2
E4f1 Jun Mxd1 Zfp3 Ascl1 Snai2 Foxq1 Cux2 Snai3 Jdp2 Prdm16 Pou5f1 Cc2d1b Atf3 Ovol1 Rab24 Zfp746 Nr2f1 Zbtb5 Tbx3 Zfp523 Isx Zfp382 Nr1d1 Myc
Erf Rsl1 Nkx3-2 Mxi1 Bhlhe41 Hoxa2 Hey2 Nfil3 Pou6f1 Ski Dmbx1 Trps1 Irx3 Esx1 Ferd3l Zfp536 Gzf1 Tgif2lx2 Ikzf5 Hoxb8 Foxp4 Ascl3 Tcfl5 Pou4f1 Gsc
Glis2 Zfp668 Zbed6 Vax2 Nr2f6 Zbtb46 Thap11 Ascl4 Foxo3 Etv3 Klf16 Cc2d1a Tp53 Zfp512b Fezf2 Foxr1 Gtf2ird1 Nfatc1 Nfkb1 Hes6 Samd11 Mnx1 Zfp652 Klf8 Foxo1
Mnt Tfec Hdac5 Yy1 Zbtb14 Zkscan3 Zbtb17 Msc Atf7 Max Foxp3 Tcf3 En1 Pitx2 Foxd3 Kcnip3 Creb3l1 Prrx1 Pou4f2 Nkx6-3 Nkx6-2 Zfp57 Nfe2l3 Zfp217 Zfp800
Prdm2 Scrt1 Zfp719 Snai1 Foxp1 Zc3h6 Nanog Bhlhe40 Klf17 Ascl5 Vsx2 Glis1 Nr2c1 Bach1 Zfp141 Hesx1 Irx6 Zbtb45 Glis3 Hmx1 Bcl11a Ovol2 Zbtb7a Zbtb6 Prdm12
Zgpat Zfp939 Nr1d2 Zfp865 Bcl6 Ets2 Zfp9 Skil Zfp354c Klf3 Zbtb18 Zbtb37 Prdm1 Mlxipl Smad5 Zc3h8 Pou3f1 Sp3 Prox1 Prdm5 Tbx21 Hsf1 Tfap2a Zfp13 St18
Neurog3 Irf8

GO term: DNA-binding transcription repressor activity
A DNA-binding transcription factor activity that represses or decreases the transcription of specific gene sets.
Identifier: GO:0001217
Parent terms: is a DNA-binding transcription factor activity
Child terms with annotated genes: DNA-binding transcription repressor activity, RNA polymerase II-specific (286)
